TMEM130 (Homo sapiens): relations recorded in curated interaction databases

TMEM130 interacts with ABCA3 (BioGRID) [PMID 33961781]; ADGRL1 (BioGRID) [PMID 33961781]; ATP13A1 (BioGRID) [PMID 33961781]; ATP13A2 (BioGRID) [PMID 33961781]; ATP7A (BioGRID) [PMID 33961781]; CANT1 (BioGRID) [PMID 33961781]; FAM131B (BioGRID) [PMID 33961781]; FAM20B (BioGRID) [PMID 33961781]; FAR2 (BioGRID) [PMID 33961781]; FGFR2 (BioGRID) [PMID 33961781]; GFER (BioGRID) [PMID 33961781]; GIP (BioGRID) [PMID 33961781]; GOLIM4 (BioGRID) [PMID 33961781]; GRM2 (IntAct/BioGRID) [PMID 32296183]; INTS1 (BioGRID) [PMID 33961781]; KCNJ8 (BioGRID) [PMID 33961781]; LGALS1 (BioGRID) [PMID 33961781]; LRP10 (BioGRID) [PMID 33961781]; LSR (BioGRID) [PMID 33961781]; MFSD5 (IntAct/BioGRID) [PMID 32296183]; NKG7 (IntAct/BioGRID) [PMID 32296183]; OLFM4 (IntAct/BioGRID) [PMID 32296183]; PCDH10 (BioGRID) [PMID 33961781]; PIGF (IntAct/BioGRID) [PMID 32296183]; POM121 (BioGRID) [PMID 33961781].
TMEM130 interacts with POM121C (BioGRID) [PMID 33961781]; RHOBTB3 (BioGRID) [PMID 33961781]; SLC2A5 (IntAct/BioGRID) [PMID 32296183]; SLC35B4 (IntAct/BioGRID) [PMID 32296183]; TMEM100 (IntAct/BioGRID) [PMID 32296183]; TMEM131 (BioGRID) [PMID 33961781]; TNPO3 (BioGRID) [PMID 33961781]; TRIM13 (BioGRID) [PMID 33961781]; TSPAN2 (IntAct/BioGRID) [PMID 32296183]; TYK2 (BioGRID) [PMID 33961781]; XPO5 (BioGRID) [PMID 33961781]; YIPF6 (IntAct/BioGRID) [PMID 32296183].